Term: brown adipose tissue
Species: Mus musculus
Database: TISSUES (Jensen lab), knowledge channel; confidence from 1 to 5
Description: A mammalian heat-producing tissue occurring especially in human newborns and in hibernators.
Identifier: BTO:0000156
Parent terms: is a adipose tissue
Child terms with annotated genes: adipocyte (29)
Aspect: BrendaTissueOBO

Genes annotated directly: confidence 4, UniProtKB-RC (1053):
1600014C10Rik, 3110040N11Rik, 4931414P19Rik, AA986860, Abca8a, Abca9, Abcb10, Abcb8, Abcc5, Abcc9, Abcd1, Abcd2, Abhd15, Abi3, Ablim2, Ablim3, Abr, Acacb, Acad10, Acad11, Ackr3, Acot11, Acot2, Acp2, Acsf3,
Acsl5, Acsm3, Acss3, Actl6a, Actn2, Acvrl1, Adam17, Adck1, Adcy6, Adcyap1r1, Adgrf5, Adgrl2, Adhfe1, Adig, Adipoq, Adissp, Adss1, Aebp2, Afap1l1, Afg1l, Afg2a, Afg3l1, Agap2, Agpat1, Agpat2,
Ahcyl1, Aif1, Aifm2, Akr1b8, Alas1, Aldh1l2, Aldh3b2, Aldob, Aldoc, Alpk3, Amdhd2, Amigo1, Ampd1, Ampd3, Amph, Amy1, Ankrd2, Ano1, Ano6, Aox1, Ap3b2, Apba3, Apbb2, Apcs, Aplp2,
Apobec2, Apoc4, Apom, Aqp7, Arap3, Arhgap18, Arhgap21, Arhgap25, Arhgap27, Arhgap29, Arhgap32, Arhgef16, Arhgef5, Arid4b, Arl15, Armc6, Arrb1, Arsa, Art3, Arxes1, Arxes2, Asns, Aspa, Aspg, Aspn,
Atg16l1, Atp11c, Atp1a2, Atp1a3, Atp1b2, Atp2a1, Atp2a3, Atp2b2, Atp6v0a1, Atp8a1, Atpaf1, Atxn1, Atxn3, Aven, Azgp1, Bak1, Bap1, Baz2a, Bbx, BC017158, Bcas1, Bccip, Bche, Bckdk, Bcl6,
Bcr, Bicd2, Bloc1s3, Bola3, Borcs7, Brd3, Brf1, Bscl2, Bst2, Btd, Btnl9, Bzw2, C1qa, C4bp, C8g, C9, Ca14, Ca4, Cables1, Cacna1s, Cacna2d1, Cacnb1, Cadps, Camkk2, Camsap2,
Card19, Cask, Casp8, Casq1, Casq2, Cav3, Cavin4, Ccdc110, Ccdc167, Ccdc51, Ccdc69, Ccdc90b, Ccm2, Ccser2, Ccz1, Cd163, Cd1d1, Cd200, Cd300lg, Cd38, Cd47, Cd93, Cdc23, Cdh13, Cdh2,
Cdh5, Cdk5, Cdk5rap2, Cdk6, Cdkl5, Cebpb, Cemip2, Cenpv, Cep131, Cep135, Cep170, Cept1, Ces1f, Cfd, Chchd1, Chchd7, Chdh, Chgb, Chmp2b, Chpt1, Ciao1, Ciao3, Cirsr, Cisd3, Ckm,
Ckmt2, Clcn1, Cldn15, Clic5, Clpb, Cmc1, Cmklr1, Cnst, Cntfr, Coa3, Coa5, Col15a1, Col3a1, Col4a2, Col6a1, Col6a2, Commd10, Copz2, Coq10b, Coq4, Coq5, Coq6, Coq8b, Coro1a, Cox17,
Cox20, Cox7a1, Cox7c, Cpn1, Cpped1, Cpsf3, Cpt1b, Cptp, Cr1l, Crls1, Crtc3, Cryab, Csad, Csrp3, Ctsd, Ctsh, Cux1, Cyb561, Cyfip2, Cygb, Cyp27a1, Cyp4b1, Cyp4v3, Cyp51, Cyria,
D2hgdh, Dagla, Dars2, Dbr1, Dcn, Dcp1b, Dcph1, Dcun1d2, Ddx39a, Dennd1c, Dennd2a, Dennd5b, Deptor, Derl1, Dgat1, Dglucy, Dhdh, Dhtkd1, Dip2a, Dlc1, Dlg5, Dmac2l, Dmtn, Dnaja3, Dnaja4,
Dnajb1, Dnajc15, Dnajc19, Dnajc30, Dnlz, Dnm1, Dnm3, Dnmbp, Dnttip2, Dph5, Dpp8, Dpyd, Dpysl4, Dusp23, Dyrk1a, Ears2, Ecsit, Edem3, Eed, Eef1a2, Eef1akmt1, Eef2k, Efnb1, Egln1, Ehbp1l1,
Ehhadh, Ehmt2, Eif1ad, Eif2ak2, Elovl6, Emg1, Emilin2, Eml3, Endog, Engase, Eno2, Eno3, Enpep, Entpd4, Entpd4b, Entpd5, Epb42, Eps8, Ercc4, Erg, Ergic3, Errfi1, Etfrf1, Etv6, Eva1b,
Exoc3, Exoc5, F12, F5, Fam120c, Fam53b, Fam76b, Fam89b, Fars2, Fau, Fbln5, Fbp2, Fbxo21, Fbxo22, Fdx1, Fdx2, Fdxr, Fer, Fgd5, Fhit, Flg2, Flot2, Fmnl1, Fmnl3, Fmo1,
Fn3k, Fnbp1l, Fndc3a, Fndc3b, Foxk2, Frat1, Fyttd1, G0s2, Gap43, Gatc, Gbp3, Gcc1, Gchfr, Gemin5, Gfpt2, Ghitm, Gja1, Gjc3, Gk, Glrx2, Gm21987, Gm45799, Gmpr, Gmpr2, Gnai1,
Gnao1, Gng5, Gnpat, Golt1b, Gpat3, Gpbp1l1, Gpihbp1, Gpm6a, Gprc5b, Gpx3, Grb14, Grsf1, Gsk3a, Gtpbp6, Guf1, Gyg1, Gypa, Gypc, Gys1, Gys2, H13, H2-Q10, Hacd2, Hacl1, Hars2,
Hc, Hcar1, Hcar2, Hdac7, Hecw2, Helz, Hic1, Hid1, Higd1a, Hip1, Hjv, Hpcal4, Hras, Hrg, Hspb6, Htatip2, Hycc2, Icam2, Ier3, Ifngr1, Iftap, Igf2bp2, Igsf8, Ikbkb, Impa2,
Impdh1, Inf2, Ing5, Inpp5e, Ipo13, Irag1, Irs1, Itfg1, Itga2b, Itga7, Itgam, Itgb2, Itgb3, Itpka, Jph2, Jsrp1, Kcnb1, Kcnk3, Kdm5c, Kdm6a, Kdr, Kif13a, Kif26a, Kif3a, Klc3,
Klf2, Klf3, Klhdc7a, Klkb1, Kpna6, Krt14, Krt15, Krt19, Krt6a, Krt77, Ksr1, L3hypdh, Lactb, Lama4, Lama5, Las1l, Lcat, Ldb3, Ldhd, Ldlrap1, Lemd2, Letmd1, Lias, Lims1, Lin7c,
Lipa, Lipt1, Lipt2, Llgl1, Lmnb1, Lonp2, Lpar6, Lpgat1, Lpin1, Lpl, Lrrc4b, Lrrc8b, Lrrc8c, Lsmem1, Lurap1, Ly6a, Lyn, Lyplal1, Magi1, Man2a2, Map3k1, Map3k11, Map3k5, Map4k3, Mars2,
Mast3, Mast4, Mb, Mbd3, Mbl2, Mbp, Mcf2l, Mcoln1, Mcrip2, Mcur1, Me3, Mecom, Med12, Med14, Med19, Mef2a, Mef2c, Mgmt, Micos10, Micu1, Mid1ip1, Mief1, Mif4gd, Mims1, Mios,
Mis18bp1, Mknk2, Mkrn2, Mlxipl, Mmaa, Mmab, Mme, Mmrn2, Mocs1, Mpp1, Mpp2, Mpp7, Mpv17l2, Mrap, Mrgbp, Mrm2, Mrpl15, Mrpl16, Mrpl19, Mrpl2, Mrpl20, Mrpl30, Mrpl43, Mrpl44, Mrpl45,
Mrpl48, Mrpl49, Mrpl50, Mrpl51, Mrpl9, Mrps11, Mrps14, Mrps15, Mrps16, Mrps28, Mrps33, Mrps5, Mrrf, Msl3, mt-Cytb, mt-Nd2, mt-Nd4, mt-Nd4l, Mtch1, Mtcl2, Mtpap, Mtrfr, Mtrr, Mtss2, Mug2,
Mul1, Mybpc2, Mycbp, Myh1, Myh14, Myl1, Myl2, Myl3, Mylk2, Mylpf, Myo1b, Myo9a, Myom1, Myot, Myoz1, Myoz2, Myoz3, Mypn, Naalad2, Nadk, Nars2, Nat2, Ncam1, Ncdn, Ncf2,
Ncoa5, Ncoa7, Ndel1, Ndufa1, Ndufa3, Ndufab1, Ndufaf1, Ndufaf5, Ndufaf6, Ndufb2, Nectin2, Negr1, Neo1, Nf2, Nfkb1, Nhsl1, Nhsl3, Nid2, Nmnat3, Nono, Nos3, Npepl1, Npr1, Npy, Nrp2,
Nsd1, Ntrk3, Nuak1, Nubpl, Nudcd3, Nudt12, Nudt13, Nudt14, Nudt6, Nudt7, Nudt8, Nup54, Nvl, Obscn, Ogn, Opa3, Orai3, Orm1, Osbpl1a, Oxa1l, Oxnad1, P3h1, Pacs2, Padi2, Pak1,
Pank1, Pard3, Parl, Parm1, Parp12, Parvb, Paxx, Pbld1, Pbx2, Pbxip1, Pcbd2, Pcdh12, Pcif1, Pck1, Pcnt, Pdcl, Pde3a, Pde3b, Pde4a, Pde7b, Pdgfrb, Pdk2, Pdk4, Pdlim2, Pdlim3,
Pdp1, Pecr, Perm1, Pex11g, Pex16, Pex6, Pfkfb1, Pfn2, Pgam2, Phka1, Phka2, Phospho1, Phyhd1, Piezo1, Pik3c3, Pik3cb, Pik3r1, Pitpnm1, Pkd2, Pklr, Pkp1, Pkp3, Plaat3, Plbd1, Plcb1,
Plcg2, Plcl1, Plekha2, Plekhm1, Plekho2, Plin2, Plin4, Plin5, Plod1, Plp1, Plp2, Plp2rt, Plpp6, Pm20d1, Pm20d2, Pnn, Pnpla2, Pnpla3, Pnpla6, Pnpla8, Poglut2, Polr2g, Polr3b, Polrmt, Pon1,
Pop5, Postn, Pou2f1, Ppargc1b, Ppig, Ppip5k1, Ppp1r12c, Ppp1r13b, Ppp1r18, Ppp1r3a, Ppp1r3b, Ppp1r9b, Ppp2r1b, Ppp3ca, Ppp3cb, Ppp6r2, Pptc7, Prag1, Prelid3b, Prelp, Prickle1, Prkaa2, Prkcb, Prkd3, Prkn,
Prodh, Prpf31, Prr5, Prune1, Prx, Prxl2b, Psmb9, Ptbp3, Pter, Ptk2b, Ptpmt1, Ptpn1, Ptpn14, Ptpn4, Ptprd, Ptprg, Ptprm, Ptprn2, Ptprz1, Ptrhd1, Pvalb, Pxmp2, Pxmp4, Pygl, Pyroxd2,
Qsox2, Rab34, Rab3a, Rab3ip, Rab4a, Rad9a, Radil, Rasgrp2, Rbl2, Rbm47, Rbp7, Rbsn, Rc3h1, Rc3h2, Retsat, Rexo1, Rgcc, Rgl2, Rgl3, Rgs10, Rgs12, Rhbdf1, Rhoc, Rin1, Ripor2,
Rmdn2, Rmnd1, Robo4, Rps6ka4, Rps6ka5, Rps6kb1, Rraga, Rrm2, Rtca, Rtn2, Ryr1, S100a13, S100a9, S100b, Saa4, Sack1h, Sacs, Safb, Saraf, Scarf1, Scarf2, Scd1, Scg2, Sco2, Sde2,
Sdf2, Sdhaf2, Sdhd, Sec14l4, Septin10, Serhl, Serpina1d, Serpind1, Serpinf1, Sf3a3, Sfxn5, Sgip1, Sh2b2, Sh3bgr, Sh3glb2, She, Shmt1, Shpk, Shroom4, Shtn1, Siglec1, Sipa1, Sirt3, Sirt5, Ski,
Slc15a4, Slc16a10, Slc16a2, Slc1a3, Slc1a5, Slc22a5, Slc24a3, Slc25a16, Slc25a19, Slc25a26, Slc25a35, Slc25a44, Slc25a48, Slc25a51, Slc27a2, Slc28a2, Slc2a13, Slc2a4, Slc30a9, Slc36a2, Slc43a2, Slc4a4, Slc5a6, Slfn5, Smg9,
Smpd3, Smpd4, Smpx, Smtnl1, Snap25, Snap91, Sncg, Snrk, Sod3, Sorbs3, Sorcs2, Sox5, Sparcl1, Spata13, Speg, Spg7, Spice1, Spp2, Spta1, Srcin1, Srek1ip1, Srl, Srpk3, Srsf1, Stard13,
Stard5, Stard7, Stard8, Stat6, Stbd1, Steap4, Stk10, Stk16, Stk24, Stx18, Stx1b, Sugp1, Sult1a1, Sumo2, Syn1, Syn2, Sync, Synm, Synpo2l, Sypl2, Syt1, Syt17, Syt2, Tab1, Taf12,
Taf3, Taf6, Tap1, Tapbpl, Tbc1d13, Tbc1d25, Tbce, Tbx3, Tcaf2, Tcf12, Tcf15, Tdrkh, Tek, Tenm4, Tep1, Tfam, Tgfbi, Tgfbr2, Tgoln1, Th, Thbs1, Them4, Thnsl1, Thoc2, Thy1,
Timcc, Timm10b, Timm17a, Timm21, Timmdc1, Tlk1, Tm9sf4, Tmcc3, Tmem126a, Tmem126b, Tmem143, Tmem177, Tmem259, Tmem38b, Tmem45b, Tmem59, Tmem63b, Tmem65, Tmem94, Tmlhe, Tnc, Tnnc2, Tnnt3, Tnrc18, Trak1,
Trappc6b, Trarg1, Trim2, Trim21, Trim29, Trim47, Trim65, Trim72, Triobp, Trmt10c, Trmu, Trp53bp2, Tspo, Tstd3, Ttc19, Ttl, Ttn, Tuba8, Tubb1, Tubb3, Tubb4a, Tubg1, Tubgcp2, Txlng, Uaca,
Ubac1, Uchl1, Uck1, Ucp1, Ucp3, Uevld, Ugt1a6a, Ugt1a7c, Unc119, Unc45b, Uprt, Uqcc1, Uqcc2, Uqcc3, Uqcc5, Usp40, Uxt, Vamp2, Vcan, Vkorc1, Vldlr, Vnn1, Vps33b, Vps39, Vps41,
Vsnl1, Vwf, Wac, Wars2, Wdr5, Wdr70, Wfs1, Wipf1, Wwc2, Wwox, Wwtr1, Xirp1, Xirp2, Xpnpep3, Ybx2, Yrdc, Zbtb1, Zbtb7a, Zdhhc8, Zeb2, Zfand1, Zfp148, Zfp185, Zfp521, Zfp639,
Zfp652, Zhx2, Zwint

Further genes annotated to more specific terms (24):
Angptl4, Ap3s1, Arhgap33, Atf4, Atf5, Enpp2, Fcor, Flot1, Pcx, Pik3c2a, Rpl10, Rpl10-ps3, Rtn4, Scd2, Scyl1, Stx4a, Stx7, Stxbp3, Syncrip, Tcf3, Timm8a1, Tlr2, Tpra1, Trip10
